GO term: negative regulation of synapse assembly
Species: Gallus gallus
Database: Gene Ontology annotations
Description: Any process that stops, prevents, or reduces the frequency, rate or extent of synapse assembly, the aggregation, arrangement and bonding together of a set of components to form a synapse.
Identifier: GO:0051964
Synonyms: down regulation of synapse assembly; down-regulation of synapse assembly; downregulation of synapse assembly; negative regulation of synapse biogenesis; negative regulation of synaptogenesis
Parent terms: is a negative regulation of nervous system development; is a regulation of synapse assembly; is a negative regulation of cell junction assembly; is a negative regulation of synapse organization
Regulates: negatively regulates synapse assembly
Child terms with annotated genes: negative regulation of excitatory synapse assembly (1); negative regulation of inhibitory synapse assembly (1)
Aspect: biological process
Evidence codes: IEA electronic annotation

Genes annotated directly (1):
- EPHA7 (EPH receptor A7): involved in, IEA

Further genes annotated to more specific terms (2):
- CBLN1 (cerebellin 1 precursor)
- PTPN13 (protein tyrosine phosphatase, non-receptor type 13)
